# 12393520-Table3

Organism: Homo sapiens
Source: Harmonizome dataset GeneSigDB Published Gene Signatures
Set type: PubMedID
Association: gene-PubMedID associations by PubMedID of publication reporting gene signature
Measurement: association by data aggregation

Genes (50):
- ACAT1 (acetyl-CoA acetyltransferase 1)
- ADA (adenosine deaminase)
- AMPD1 (adenosine monophosphate deaminase 1)
- ARPC1A (actin related protein 2/3 complex subunit 1A)
- ATOX1 (antioxidant 1 copper chaperone)
- BCL2 (BCL2 apoptosis regulator)
- BCL6 (BCL6 transcription repressor)
- BIK (BCL2 interacting killer)
- BMI1 (BMI1 proto-oncogene, polycomb ring finger)
- BMP6 (bone morphogenetic protein 6)
- CAPN2 (calpain 2)
- CAV1 (caveolin 1)
- CAV2 (caveolin 2)
- CKS2 (CDC28 protein kinase regulatory subunit 2)
- DUSP5 (dual specificity phosphatase 5)
- DYNLT3 (dynein light chain Tctex-type 3)
- EMP3 (epithelial membrane protein 3 (MAM blood group))
- EPHX1 (epoxide hydrolase 1)
- FHL1 (four and a half LIM domains 1)
- GPR183 (G protein-coupled receptor 183)
- HDLBP (high density lipoprotein binding protein)
- HEXB (hexosaminidase subunit beta)
- IGF1 (insulin like growth factor 1)
- IRAG2 (inositol 1,4,5-triphosphate receptor associated 2)
- ITGA4 (integrin subunit alpha 4)
- JAG1 (jagged canonical Notch ligand 1)
- KLK1 (kallikrein 1)
- LCK (LCK proto-oncogene, Src family tyrosine kinase)
- LTF (lactotransferrin)
- MARCKSL1 (MARCKS like 1)
- MCFD2 (multiple coagulation factor deficiency 2, ER cargo receptor complex subunit)
- MEF2B (myocyte enhancer factor 2B)
- MYBL1 (MYB proto-oncogene like 1)
- P4HA1 (prolyl 4-hydroxylase subunit alpha 1)
- PAM (peptidylglycine alpha-amidating monooxygenase)
- PECAM1 (platelet and endothelial cell adhesion molecule 1)
- PIP5K1B (phosphatidylinositol-4-phosphate 5-kinase type 1 beta)
- PKM (pyruvate kinase M1/2)
- PPT1 (palmitoyl-protein thioesterase 1)
- RHEB (Ras homolog, mTORC1 binding)
- RHOH (ras homolog family member H)
- S100A6 (S100 calcium binding protein A6)
- SELPLG (selectin P ligand)
- SLC39A6 (solute carrier family 39 member 6)
- SORL1 (sortilin related receptor 1)
- SRSF7 (serine and arginine rich splicing factor 7)
- SYK (spleen associated tyrosine kinase)
- TCEA1 (transcription elongation factor A1)
- TSPAN3 (tetraspanin 3)
- XK (X-linked Kx blood group antigen, Kell and VPS13A binding protein)

Study: PMID:12393520
Link: http://genesigdb.org/genesigdb/signaturedetail.jsp?signatureId=12393520-Table3
